Organism: Homo sapiens
Source: Harmonizome dataset GO Biological Process Annotations 2023
Set type: biological process
Association: gene-biological process associations from curated gene annotations
Measurement: association by literature curation

Genes (18):
RESF1, INPP5K, HMGA2, APOBEC3D, APOBEC3B, CXCL8, MORC2, APOBEC3H, APOBEC3G, TOP2A, SETDB1, TOP2B, APOBEC3F, APOBEC3C, TASOR, AICDA, MPHOSPH8, APOBEC3A

Set: regulation of single stranded viral RNA replication via double stranded DNA intermediate
Any process that modulates the frequency, rate or extent of single stranded viral RNA replication via double stranded DNA intermediate. (Gene Ontology, GO_0045091)
Link: http://amigo.geneontology.org/amigo/term/GO_0045091
